Organism: Homo sapiens
Source: ChEA3 tissue library, prostate
Content: genes co-expressed with the factor in samples of this tissue

Co-expressed genes (300):
SET, ZNF770, HNRNPK, DDX21, EXOC5, PAIP1, RHOT1, ZNF138, CCT8, RRN3, DDX3X, CUL5, OPA1, ZNF92, POT1, ZBTB33, HAUS6, NLN, PRKAA1, CARNMT1, ZNF260, TBK1, ARPP19, CNOT7, SUZ12,
TRIM37, RPAP3, AFG3L2, DCLRE1A, CDC23, SRP54, RIMOC1, NUDT21, RAD17, URI1, GDI2, ZFP91, CAPRIN1, NOL11, BTBD1, DHX40, ZW10, SRSF1, AP1AR, ZNF24, MAK16, ZBTB6, AAGAB, NUP205, HMGN1,
XPOT, HNRNPF, CCT6A, CEP20, POLR2B, AGGF1, DENR, RAD23B, TWF1, PUS7, JADE3, PTGES3, ZFP1, IPO7, LRPPRC, CPSF2, LARS1, HSPA9, SYNCRIP, UTP18, IMPACT, MED1, MTFR1, UBA2, MFN1,
KPNB1, TSR1, ZNF107, CCDC47, API5, CBX3, TRUB1, HBS1L, FIGNL1, AASDHPPT, UBE2G1, DHX9, GTPBP4, TOM1L1, GFM2, UHMK1, YWHAG, UBE3C, GABPA, RMI1, MRPL19, DLD, CUL4A, DLAT, UBE4A,
CNOT6, LARP4, GPAM, PPAT, PRELID3B, CCT2, MATR3, SMARCE1, ERI2, NOLC1, RBM12, RANBP6, STRBP, FBXO45, FKTN, IARS1, YES1, ZNF607, HLTF, ZBTB14, CCNT1, GALNT1, CAAP1, NCBP2, MRPS30,
DHX29, RNF6, NARS1, GRSF1, CCDC117, TFRC, TSLIG3B, CFAP97, BCCIP, NACA, FAM199X, NPM1, ELMOD2, CTA-246H3.11, TCEA1, G3BP1, NUP155, DCUN1D5, PIGW, SEC23IP, SCFD1, ACTL6A, CKAP5, MIS12, PSMD12,
EIF1AX, XPO4, MIER3, CUL1, CRNKL1, ANKIB1, SLC25A13, CLPX, TBL1XR1, NAP1L1, PMPCB, RC3H2, CAND1, EIF2S3, INTS14, UBE2K, PHF6, HNRNPC, TFAM, IFT74, GART, UBQLN1, ZNF420, SRPK1, FAM114A2,
CEP70, E2F3, HDAC2, PPP2R5E, PDHX, ATF1, PPP6C, TYW1, ABCE1, FAM76B, ARHGAP19, SSBP1, AGPAT5, PAICS, GMPS, CACYBP, XRCC5, ZNF443, CCT5, GOLGA1, GPR180, MTNAP1, EIF4B, FAM120A, USP14,
TOPBP1, NETO2, SMIM15, PAPOLA, EIF4A1, MRPS35, GSR, PPP2R5C, LEO1, TMEM167A, ISCA1, CIAO2A, ETAA1, KCTD20, CCZ1, SSB, CBFB, ZNF664, MRPL3, GFM1, HSP90AB1, PDSS1, SELENOI, CMTR2, EIF3E,
EPRS1, SMIM13, CBX1, INTS2, HEATR1, CSTF3, FBXO28, TARS1, DBF4, RPL6, ZNF148, HSPD1, C5orf22, PSMC2, LTV1, STYX, PIK3R4, KARS1, SMAD5, PDCL, SGPP1, MRPL50, TMED2, PRRC1, POLR3F,
EIF3J, DPM1, IDE, EIF2S1, DCUN1D1, COPS3, TCP1, CENPU, PPP1CC, CSNK1G3, TMED7, EIF2A, GGCT, BAG4, GTF2A1, FAF2, FAR1, LMBRD2, IREB2, RAD21, XRN2, LRRC58, RPRD1A, ABITRAM, BBS10,
XRCC6, DNAJA2, WDR75, ATMIN, RPL26, ATL3, DHX15, NCAPG2, LMNB1, SOCS4, TNPO3, NSUN2, NDUFV2, ANP32A, SLC27A2, SUPT16H, GTPBP10, SNX4, YTHDC2, AGK, EIF4G2, UBE2V2, C1QBP, ZNF883, NAA50

Transcription factor: ZNF146 (zinc finger protein 146)
